Organism: Mus musculus
Source: Enrichr library MGI Mammalian Phenotype 2017
Set type: genes associated with a phenotype

Genes (100):
Cd81 Clec4d Bach2 Rel Bcl10 Il4 Bcl6 Fcgrt Irf4 Tnfrsf1a Cd86 Sfn Cd79a Tnfsf13b HLA-DQB1 Pik3cd Traf3 Igh-J Cd79b Sppl2a Galnt1 Cd1d1 Icosl Aicda Sharpin
Pou2af1 Cd59a Chrna4 Prkdc Zeb1 Rnf168 Igll1 Zap70 Lck H2ax Lta Ltb Ctss Chrna7 Ifng Rag2 Tnfrsf13c Rif1 Rag1 Arhgef1 Blnk Rasgrp3 Fasl Cxcl9 B2m
Sash3 Myd88 Tlr7 Nfat5 Fas Dck Dock2 Jchain Cd40lg Cd36 Itpkb Vav1 Il13 Dock8 Polq Il6st Rorc Nfkb1 Slfn2 Lyn Il15 Fcer1g Tradd Nup98 Atm
Cd4 Mtor Ciita Cr2 Ruvbl2 Cd40 Ighm Pax5 Il2rg Tcra Trip10 Pttg1 Map3k14 Ifnar2 GGTA1P Malt1 Ticam1 Spns2 Pomt1 Jak3 Lig4 Msh2 Cd84 Hdac6 Cdh17

Gene set: MP:0001805 decreased IgG level
